PMC5798892-41421 2017 3 MOESM9 ESM.xlsx-IARGs-MSC-Supplementary Table 4 Gene List For IARGs And CARGs MSC
Homo sapiens, Enrichr library Rummagene transcription factors

Study: PMC5798892
Set type: gene sets mined from supplementary tables of open-access papers
Resource: https://rummagene.com/

Genes (109):
- ABCA3 (ATP binding cassette subfamily A member 3)
- ABCA5 (ATP binding cassette subfamily A member 5)
- ABCB6 (ATP binding cassette subfamily B member 6 (LAN blood group))
- ADAMTS15 (ADAM metallopeptidase with thrombospondin type 1 motif 15)
- AKR1C1 (aldo-keto reductase family 1 member C1)
- AKR1C2 (aldo-keto reductase family 1 member C2)
- AKR1C3 (aldo-keto reductase family 1 member C3)
- AKR1C4 (aldo-keto reductase family 1 member C4)
- AMIGO3 (adhesion molecule with Ig like domain 3)
- APOE (apolipoprotein E)
- ARTN (artemin)
- ATF6 (activating transcription factor 6)
- ATF7IP2 (activating transcription factor 7 interacting protein 2)
- ATP2A2 (ATPase sarcoplasmic/endoplasmic reticulum Ca2+ transporting 2)
- BCL2L11 (BCL2 like 11)
- C1R (complement C1r)
- CABLES2 (Cdk5 and Abl enzyme substrate 2)
- CADPS2 (calcium dependent secretion activator 2)
- CALR (calreticulin)
- CANX (calnexin)
- CCPG1 (cell cycle progression 1)
- CDH15 (cadherin 15)
- CDH4 (cadherin 4)
- CRELD1 (CRELD disulfide isomerase 1)
- CRELD2 (CRELD disulfide isomerase 2)
- CYB561 (cytochrome b561)
- DERL3 (derlin 3)
- DIRAS2 (DIRAS family GTPase 2)
- DNAJB11 (DnaJ heat shock protein family (Hsp40) member B11)
- DNAJC1 (DnaJ heat shock protein family (Hsp40) member C1)
- DNAJC12 (DnaJ heat shock protein family (Hsp40) member C12)
- DNAJC3 (DnaJ heat shock protein family (Hsp40) member C3)
- DNAJC6 (DnaJ heat shock protein family (Hsp40) member C6)
- EDEM1 (ER degradation enhancing alpha-mannosidase like protein 1)
- ELL3 (elongation factor for RNA polymerase II 3)
- ERAP1 (endoplasmic reticulum aminopeptidase 1)
- ERO1A (endoplasmic reticulum oxidoreductase 1 alpha)
- ERO1B (endoplasmic reticulum oxidoreductase 1 beta)
- EXOSC6 (exosome component 6)
- EYA4 (EYA transcriptional coactivator and phosphatase 4)
- FAAH (fatty acid amide hydrolase)
- FAM174B (family with sequence similarity 174 member B)
- FAM222A (family with sequence similarity 222 member A)
- FAT4 (FAT atypical cadherin 4)
- FKBP14 (FKBP prolyl isomerase 14)
- FLRT3 (fibronectin leucine rich transmembrane protein 3)
- GCH1 (GTP cyclohydrolase 1)
- GDPD3 (glycerophosphodiester phosphodiesterase domain containing 3)
- HERPUD1 (homocysteine inducible ER protein with ubiquitin like domain 1)
- HSP90B1 (heat shock protein 90 beta family member 1)
- HSP90B2P (heat shock protein 90 beta family member 2, pseudogene)
- HSPA5 (heat shock protein family A (Hsp70) member 5)
- HTR2B (5-hydroxytryptamine receptor 2B)
- HYOU1 (hypoxia up-regulated 1)
- IL31RA (interleukin 31 receptor A)
- IRX3 (iroquois homeobox 3)
- KCNT2 (potassium sodium-activated channel subfamily T member 2)
- KLHDC7B (kelch domain containing 7B)
- LAMB2 (laminin subunit beta 2)
- LCN9 (lipocalin 9)
- LRIG1 (leucine rich repeats and immunoglobulin like domains 1)
- LRRC45 (leucine rich repeat containing 45)
- MAGT1 (magnesium transporter 1)
- MMP13 (matrix metallopeptidase 13)
- N4BP2 (NEDD4 binding protein 2)
- NECAB1 (N-terminal EF-hand calcium binding protein 1)
- NIBAN1 (niban apoptosis regulator 1)
- NT5DC3 (5'-nucleotidase domain containing 3)
- NUCB2 (nucleobindin 2)
- NUPR1 (nuclear protein 1, transcriptional regulator)
- OS9 (OS9 endoplasmic reticulum lectin)
- PCBP3 (poly(rC) binding protein 3)
- PDIA3 (protein disulfide isomerase family A member 3)
- PDIA4 (protein disulfide isomerase family A member 4)
- PDIA6 (protein disulfide isomerase family A member 6)
- PIGA (phosphatidylinositol glycan anchor biosynthesis class A)
- PIM2 (Pim-2 proto-oncogene, serine/threonine kinase)
- PKD2 (polycystin 2, transient receptor potential cation channel)
- PNMA2 (PNMA family member 2)
- PRDM16 (PR/SET domain 16)
- PRKCZ (protein kinase C zeta)
- PRNP (prion protein (Kanno blood group))
- RAB9B (RAB9B, member RAS oncogene family)
- RASGRF2 (Ras protein specific guanine nucleotide releasing factor 2)
- REPS2 (RALBP1 associated Eps domain containing 2)
- RHOQ (ras homolog family member Q)
- RNASE4 (ribonuclease A family member 4)
- SCN9A (sodium voltage-gated channel alpha subunit 9)
- SDF2L1 (stromal cell derived factor 2 like 1)
- SEL1L (SEL1L adaptor subunit of SYVN1 ubiquitin ligase)
- SETX (senataxin)
- SLC1A4 (solute carrier family 1 member 4)
- SNX22 (sorting nexin 22)
- STARD4 (StAR related lipid transfer domain containing 4)
- SYVN1 (synoviolin 1)
- THSD7A (thrombospondin type 1 domain containing 7A)
- TLCD2 (TLC domain containing 2)
- TMED7 (transmembrane p24 trafficking protein 7)
- TMED7-TICAM2 (TMED7-TICAM2 readthrough)
- TMEM106A (transmembrane protein 106A)
- TMEM41B (transmembrane protein 41B)
- TMEM50B (transmembrane protein 50B)
- TRANK1 (tetratricopeptide repeat and ankyrin repeat containing 1)
- TSPYL2 (TSPY like 2)
- UGGT1 (UDP-glucose glycoprotein glucosyltransferase 1)
- UNC5B (unc-5 netrin receptor B)
- ZBTB20 (zinc finger and BTB domain containing 20)
- ZIC3 (Zic family zinc finger 3)
- ZNF804A (zinc finger protein 804A)
